Organism: Homo sapiens
Source: Harmonizome dataset HMDB Metabolites of Enzymes
Set type: metabolite
Association: protein-metabolite associations by manual literature curation
Measurement: association by literature curation

Genes (108):
LIPF, ARHGAP45, PITPNM1, CEL, PNLIP, RASGRP2, PLPP2, PLCH2, PLPP3, PLCB1, CDS1, MOGAT3, MOGAT1, DGAT2, RAF1, PRKCH, PLCD3, PRKCA, LIPG, PRKCZ, PRKD3, PGS1, TNS2, PRKCB, PLPP1,
PCYT1A, CIT, PNPLA4, UNC13A, AGK, RASSF1, CHPT1, BRAF, PRKCQ, DGKI, AKAP13, DGKB, LPL, PNLIPRP3, TRPC6, CDC42BPG, MYO9B, PNPLA2, UNC13B, PRKD2, DAGLA, GAL3ST1, PRKCD, RASGRP1, PRKCI,
VAV2, ARHGEF28, MOGAT2, CDIPT, PLCZ1, CDS2, DGKD, DGAT1, UNC13C, PRKD1, AWAT1, DAGLB, DGKA, KSR2, PLEKHM3, PNPLA3, RASGRP4, SGMS2, PRKCE, PLCB4, ROCK2, PLEKHM1, PLCE1, PLCB3, PLCB2,
ARAF, RAPGEF2, LIPC, KSR1, PLCD1, DGKQ, ARHGEF2, DGKK, AWAT2, PNLIPRP1, SGMS1, CDC42BPB, STAC3, GMIP, TRPC3, DGKG, PLCH1, PRKCG, ARHGAP29, SLC27A1, TRPC7, VAV3, PLCG1, DGKH, CDC42BPA,
DGKE, ROCK1, DGAT2L6, PNLIPRP2, LIPE, PLCG2, PLCD4, DEF8

Set: DG(22:0/0:0/20:3n9)
Link: http://www.hmdb.ca/metabolites/HMDB56094
